# SP140L (SP140 like nuclear body protein)

Organism: Homo sapiens
Source: ChEA3 tissue library, retina
Content: genes co-expressed with the factor in samples of this tissue

Co-expressed genes (300):
SMAGP AC098614.2 NAGPA HRH1 DTX3L IKBKB TRIM56 SHCBP1 ITPRIPL2 LURAP1 DGKA TIPE1 UGGT1 EHBP1L1 PLAUR STK10 TRMT2B FCF1 ARHGAP22 PRXL2C C6orf141 RAP1B TBXA2R MAP3K7CL LACTB
OSCAR MEAK7 PTPRJ AP3B1 DLC1 SLFN12 PSMD9 ACOT9 SEC23IP TMEM63A PROSER3 PRR11 FBXO17 ATP8B3 CENPM MMP19 NFKBID RUNX1 FLT3LG HAUS8 ETS1 MAVS NTF4 GDNF SPATS2
TRIM14 ENPP1 RP11-443P15.2 SP100 CHEK2 ORAI1 EEF1AKMT3 CMTM1 TRPM4 ELK3 CTSC TRERF1 SKA1 ETV4 SYNJ2 INKA1 SMG9 GBP3 SERPINB8 CASP4 TRIM38 SLC25A43 PPFIBP1 POGLUT3 FKBP9P1
ST3GAL6 ARPC1B STARD13 GIT2 ZNF707 C10orf55 MTMR11 MAP7D3 RBMS2 CD44 TPST2 NECAP2 LPP FXYD5 TAP2 PTPN14 ALDH16A1 RAP2B PLIN3 RP11-467J12.4 MICAL2 MLPH HERC4 FAAP24 CAV2
ANKLE2 ZC3HAV1 LIMS1 LRRFIP1 MILR1 TMOD3 SMURF2 NLRC5 RPS27L FKBP14 DMRT1 SLC37A2 FCHSD1 TMEM156 RP11-33O4.2 SLC23A3 NIBAN2 RHBDL2 CKLF CEP170P1 CASP1 IRF1 ADGRE5 S100A11 URB1
LGALS1 CDH13 LRRC8E RAET1G GCNT1 HPCAL1 ACTR3 MLKL FGF5 PLK3 SAMHD1 PEAK3 NQO1 MICB LARP6 SWAP70 SOAT2 MCFD2 MYOF CARD6 AP1S3 BMAL2 NEK8 SLC25A37 REXO2
SLC27A1 GPT2 PPARG SLFN5 NTAN1 ETV6 SACK1D ARHGAP29 NBPF3 FRMD6 NAP1L4P1 TMEM44 HEBP1 IKBKE RILPL1 VDR ASAP1 CAVIN1 NMI APOBEC3F TRIM6 PSMB9 DBF4B WNK4 MSN
FHL2 FLNA FMNL3 IL4R MLXIP LRIG3 KRT81 RP11-686D22.7 PLEKHN1 SPATS2L PLCB3 FHOD1 NDE1 OSR1 PCYT1A CDC27 ISG20 CAP1 FAM114A1 VASP DPYD ELF4 FKBP9 RAD21L1 PDP2
SLC26A4 TNFRSF11A ARAP3 ZNF341 POLR1G TM4SF1 DAW1 ARL14EPL TEP1 MSRB3 MTAP CLDN14 INHBA STARD8 SUMF1 S100A3 CLIC1 PFN1 THSD4 TLR6 KCNK6 CHAF1B ACO1 NANS SPRED3
FUT2BP ITGA3 PPM1F CTD-2547E10.6 RAD51 FKBP1A CREB3L2 HAL FOXC2 CYP27C1 RP11-686D22.3 POLR3K CFAP45 CCDC9B GINS3 VEGFC BTN3A2 C12orf75 EMP3 SEC24D TRIM7 EIF2AK4 SWSAP1 UBASH3B SRPX
ZSCAN22 GCLM PIGW STAT6 EXOC3L2 HHIPL2 PROCR BNC2 ARHGEF28 SRPX2 LPIN1 BATF3 MT2A GNB4 CAPN2 KLHL5 NXPE3 EPHA1 GPR39 NFKB1 TMEM255B AXL AC108463.2 BLOC1S3 GLTP
IFIH1 RILPL2 BCL10 TRIM5 DCBLD1 TPM4 APOBEC3B PALM2AKAP2 ADGRE1 ISG15 S100A6 ARPC5 FAS BTN2A3P RAP2C CACTIN ITGB1 NABP1 CD59 LAMA4 TLN1 SP140 CYFIP1 STEAP3 CYP2F1
